METHOTRIMEPRAZINE
Homo sapiens, Harmonizome dataset DGIdb Drug Targets 2026

Link: https://dgidb.org/results?searchType=drug&searchTerms=METHOTRIMEPRAZINE
Set type: drug
Association: protein-drug associations by data aggregation and curation
Measurement: association by data aggregation

Genes (14):
- DRD3 (dopamine receptor D3)
- ADRA1B (adrenoceptor alpha 1B)
- ADRA1D (adrenoceptor alpha 1D)
- CHRM5 (cholinergic receptor muscarinic 5)
- CHRM4 (cholinergic receptor muscarinic 4)
- HTR2B (5-hydroxytryptamine receptor 2B)
- ADRA1A (adrenoceptor alpha 1A)
- CHRM2 (cholinergic receptor muscarinic 2)
- CHRM3 (cholinergic receptor muscarinic 3)
- DRD4 (dopamine receptor D4)
- CHRM1 (cholinergic receptor muscarinic 1)
- HRH1 (histamine receptor H1)
- DRD2 (dopamine receptor D2)
- CYP2D6 (cytochrome P450 family 2 subfamily D member 6 (gene/pseudogene))
